# abnormality of dicarboxylic acid metabolism

Organism: Homo sapiens
Source: Harmonizome dataset HPO Gene-Disease Associations
Set type: phenotype
Association: gene-phenotype associations by mapping disease genes to disease phenotypes
Measurement: association by data aggregation

An abnormality of dicarboxylic acid metabolism. (Human Phenotype Ontology, HP_0010995)

Genes (31):
ABCD4, ACAD9, ACADM, ACADS, ACADVL, ACSF3, CD320, CPT2, D2HGDH, DNAJC19, ETFA, ETFB, ETFDH, ETHE1, GCDH, HADH, HCFC1, HMGCL, IDH2, LMBRD1, MCEE, MMAA, MMAB, MMACHC, MMADHC,
MMUT, POLG, SLC25A20, SUCLA2, SUCLG1, TCN2

Link: http://compbio.charite.de/hpoweb/showterm?id=HP:0010995
